Organism: Mus musculus
Source: MSigDB 2026.2.Mm, GO molecular function

Members (26):
Ndufa9, Ndufs7, Ndufs8, mt-Nd2, Ndufa2, mt-Nd6, Ndufb7, mt-Nd5, Adh4, Rtn4ip1, Ndufv1, Enox1, mt-Nd3, Nqo1, Aifm2, mt-Nd1, Ndufs4, Pyroxd1, Ndufa10, mt-Nd4l, Ndufs3, mt-Nd4, Ndufv2, Ndufs2, Ndufs1,
Aifm1

Set: GOMF_NADH_DEHYDROGENASE_ACTIVITY
NADH dehydrogenase activity
Exact source: GO:0003954
